Organism: Homo sapiens
Source: DSigDB
Evidence: approved drug, ChEMBL activity

Targets (7):
- APEX1 (apurinic/apyrimidinic endodeoxyribonuclease 1): Potency 10000.0 nM
- GLS (glutaminase): Potency 10000.0 nM
- POLH (DNA polymerase eta): Potency 10000.0 nM
- POLI (DNA polymerase iota): Potency 28183.8 nM
- POLK (DNA polymerase kappa): Potency 22387.2 nM
- RECQL (RecQ like helicase): Potency 19952.6 nM
- TEK (TEK receptor tyrosine kinase)

Compound: ampicillin
